Primary somatosensory area, upper limb, layer 4
Mus musculus (genes given as human orthologs), Harmonizome dataset Allen Brain Atlas Adult Mouse Brain Tissue Gene Expression Profiles

Set type: tissue
Association: gene-tissue associations by differential expression of gene across tissues
Measurement: gene expression by in situ hybridization

High expression (978):
TMEM14A, BOLA1, HOXD12, MTX1, ATOH8, OR10S1, DEF6, LY6E, KLK9, FADD, ADAD1, MAST3, ARF1, SPATS2L, MYO18A, ABRACL, PCDHB4, TMPRSS11E, NCF2, TM9SF3, UNC50, KLK5, JDP2, POP5, SYTL2,
ZNF382, CCDC73, RAMAC, TTC7A, ZBTB45, DPP8, ACRV1, PGAP3, MLLT3, ARL13A, BMP1, ZC4H2, G2E3, RAPGEF1, MYLK3, ACYP1, QTMAN, GABRA1, FBXL20, NECTIN3, HMGCL, IL40, EPB41L2, RORB, TMEM42,
IL18, MRPL48, NETO2, BRSK2, KLHDC1, LRP1, ZSCAN5B, DNM1L, AP4S1, RETREG2, ESPNL, CCDC18, PDE8B, STAP1, FMR1, ITPA, ARIH2, MEDAG, KATNAL1, RPAP3, SPAM1, PREX1, UTP25, MYL2, TMEM220,
TRIM27, EXT2, ST6GALNAC6, TRAK2, PRSS33, LRRC57, TBC1D20, SLC4A11, HEATR3, HORMAD2, TMEM116, GNRHR, TMEM215, ARL6IP5, ZNF507, CCDC9, LYPLAL1, UNC13A, ZBED3, AMD1, ACAP1, ADAM20, STARD8, PGK2, MTFR1L,
LRRC4C, ATP6V1G2, RETREG3, ABCD2, MAGI3, URB1, BRSK1, UBE2G1, GPR158, CACNB3, RIPK1, NAPA, POLL, RBP2, ARHGAP45, CCND1, CUEDC1, PUDP, PPP1R21, DTWD1, SORL1, WHR1, LMTK2, RNF214, FKBP15,
AOC3, WRNIP1, ATF7IP2, GBP4, PRRG3, PTER, CATSPERZ, CEBPD, METTL3, VPS8, KRT77, RASSF3, GIPC1, HHIPL1, GSC2, FOXO3, GIMAP6, HLA-A, HPGDS, CLDN23, DACT2, HECW2, GPA33, ZNF239, EGLN1,
CEP20, GAPVD1, MBD1, H2BC7, C1R, SQOR, GOLGA2, GTSF1L, C2orf69, IRGQ, CRACR2B, MLIP, MPIG6B, ZFAND4, MRPS18C, PPP1R37, KLF14, RAPH1, BCAS2, ACVR1C, E2F8, OPCML, CAMTA2, EIF4G3, SULT1C2,
CPS1, TUT4, IFT70B, ULBP1, TMEM132D, EIF3C, KIF20A, SACK1G, POLR3GL, ADRB1, PADI3, DMTN, CTU1, HAO2, TFAM, LNPK, ARHGAP15, PRELID2, WNT9A, FBXO22, FNTB, MELK, SNX2, DDX19A, POLI,
SPAG5, MAP4K1, COL19A1, DLG1, EID2, APBA3, PDK1, NOB1, NCAPG, JSRP1, AMMECR1L, PDZRN3, NLRP4, PRADC1, IMP3, BRIP1, GPR132, ZDHHC8, IPO7, CASZ1, PAOX, XRCC4, CCDC198, TTC23, WASHC5,
TSNAX, CCIN, B3GNT7, USP4, KCNH7, UBE2C, TBC1D30, CHRM3, PAK1, DDX46, TET3, USP49, SPIB, MYH10, PGBD5, HOXC12, MON1B, TMEM138, RFC5, RBM5, RPS6KA3, DHX16, HS6ST3, BRINP1, RAB1A,
SEMA3G, LOXL3, FOXS1, INPP5D, C15orf40, TMEM52, KCNS2, SDR42E1, SNW1, OR11L1, MAP9, CHCT1, GATA6, CHRND, MRPS17, DNASE1L2, MAN1A2, SRPK2, ADAT1, PIR, COMMD3, FOXC1, DNLZ, SNX12, COMMD4,
BSN, MYSM1, CUL9, KCNK6, NAGK, PPME1, CYRIB, CEP15, DRP2, KIAA0319, GCA, UBE2B, GUCY1B1, STARD3, FMO5, DPP3, SHROOM2, XPO5, NQO1, GNL1, WEE1, TAP2, CBFA2T2, PCSK9, MRPL36,
TPPP, CCNG2, PPP3CA, R3HDM1, PCSK2, IGFN1, TDRD6, CACNG3, FSTL4, CLBA1, ZNF180, CDC26, SMTNL1, LPIN3, PPP2R2C, MDH1, FBXO27, BUD13, BRD7, CKB, GASK1B, DIAPH3, RPF2, RTL1, SLC26A1,
RAB6A, MPRIP, KDM7A, VMP1, CCR9, OPN1SW, TRIM11, ZFAND3, DLG5, CRYBB1, ABHD14A, SLX4, SLC9A9, RAI1, ORC6, WWC2, REG1A, MAP3K8, TIPE2, TAPT1, ARPP19, HES5, NRAP, GSG1L, FPGT,
EYA4, RGS4, RTN4, IRX6, DPPA5, CACNA2D1, RAB12, SEPTIN1, RBBP4, H2BC18, CACNG2, OXSM, LRWD1, FGFR1OP2, CLEC4F, FAM110D, TTLL11, CFAP91, MRPL40, SEC13, KCNB1, UVRAG, STEEP1, PLA2G4E, PSD,
AFAP1L1, RWDD4, AGGF1, NUDT3, SLC25A46, NT5DC2, CHP2, TPR, CCDC166, FBN2, REN, KCNN4, CCAR2, VGLL4, DCTN6, DLGAP3, CHMP7, KLHL41, PLA2G2E, PLEKHA4, NIPAL2, FAAH, PLD4, ADTRP, ZMAT5,
MAPK8IP1, CALR, AS3MT, HTRA3, CCNT1, ZNF76, GATAD2B, MAPK4, XAB2, ANXA10, TMEM263, WASF2, HPS6, ZDHHC24, MNX1, RALY, PCDHB12, ANGEL1, NOTCH1, RNF114, MYO9A, CALHM6, YKT6, HMX2, CASP16P,
DYNLT5, CD72, PPM1L, SMAD3, NOXA1, MED25, ESF1, NOL4, SYCE3, OSBPL11, PROKR1, THADA, HKDC1, TMEM68, SLC35G6, GAL3ST4, ARHGEF25, CDH12, KEL, EPOP, EMP2, ARHGAP9, RHBDD1, DENND5B, ABL1,
TEKT3, PRICKLE2, TSPYL1, MBNL3, SEPTIN6, INHA, EPOR, AP4E1, POLR3H, NME7, OSGEP, CCDC92, GATA5, TNNT3, EXOC3L4, BORCS6, MFAP4, METTL13, ANK3, SRSF6, NEK6, SNAP25, COQ9, ADAP1, LARP1,
MFSD11, FCER2, IL12B, OAF, SLC9A5, SINHCAF, CASC3, NHERF4, NDUFAF3, HPCA, WDR83, SIX6, DNASE1L1, TTI2, RHOBTB2, RIMBP2, TMEM86A, MOCS3, UTS2R, RASAL2, THNSL2, WDR82, NEU1, PHLDA2, PGPEP1L,
MYO9B, TAAR9, ELAPOR1, SLC46A3, SIDT1, CEACAM19, CEP72, SPATA3, SKAP2, SCGB1A1, NUDT16L1, ACAP2, GRIA3, OIP5, TAF2, NOP2, GLYCTK, NPY, SPOP, ATAD5, DSN1, DLGAP2, JAGN1, SNRPB2, BCL9,
DNAJC28, FBXO41, ASPSCR1, HOXA7, TLCD3A, H2BC17, WNT10A, CACNA2D3, KPNA6, GNL2, RBSN, FIBCD1, SH2D4B, TRPA1, UGT2B7, MRPL38, KLHL30, SETD2, CNTF, PRKAG1, MED14, TMEM151A, TAF1D, LIMD2, TMEM196,
POLR3C, DPP10, IFRD1, TSPAN5, SUSD4, TMOD4, KLHL28, LKAAEAR1, ARL15, TRMT61A, EPHX4, MYO1B, FBXO46, TRAPPC6A, FSCN1, LTB, MPHOSPH9, SLC50A1, MMADHC, OLFM2, TMEM119, CYP39A1, LIPK, PEBP1, RPP25,
LIN7B, NOC4L, MAPK10, SFRP5, ZBTB44, IRF2, CNOT7, GABRR2, VOPP1, ZDHHC16, NRN1L, C11orf68, DOCK7, DUSP18, MERTK, FZD3, CAMSAP2, DNAJC14, SPSB3, SPRED1, IGFBP6, INTU, NIM1K, DPY19L1, PDZRN4,
ARFGAP3, TOE1, CLEC18B, FNDC3A, KIF21B, SHANK2, ATP2B2, TG, SEMA4F, MEIOC, TTC8, FBXW7, EFNB1, LACTB, DENND1C, TNFRSF11A, THBS4, HSF1, SLC30A4, VPS26C, ROBO3, CEBPE, RSPH4A, POMK, FCSK,
SEC23IP, CCNG1, DUOX1, ZNF613, EIF2AK2, PKNOX2, RLF, VIRMA, HERC3, CENPK, MS4A2, SELENOS, TIMM17B, RXYLT1, DCAF5, PITX3, MICAL1, ACSM3, CDK17, SERP2, C8orf58, KCNK15, PRKCA, TNRC18, CPLANE2,
CD8A, CA5A, GFOD1, OR9Q1, CIMIP2B, KRT82, MARK3, RNF146, ALAS2, LASP1, ANKLE2, SHISA5, HOXB2, SOAT2, DZIP1L, COCH, GPR87, CAB39, ATG4C, POFUT3, CPXCR1, KLF12, BOD1, SSX2IP, LIPF,
TUSC2, METTL25B, DNAJC21, TRIM54, IGLON5, POMGNT1, JMJD4, UBTF, UBR3, TFIP11, OLFM1, FUT1, CSTA, GDF6, WDR62, EFNA1, DNAJB5, RNF4, POP1, NCKAP1L, BTBD8, RILPL2, SETD3, NUSAP1, PAPLN,
ZMYND8, CRNKL1, CAV2, FKBP5, MPV17L, CDK8, MMGT1, DYNC2I1, IQCJ, TRUB2, KIAA1549L, PNLIPRP2, CILK1, PANK1, CD3E, ADRA1A, PHKA2, FCMR, TOM1L1, METTL23, CZIB, PACSIN1, SPPL2C, ZGPAT, GNG12,
GPR119, GLT8D2, C5orf34, RAD51C, SLC39A8, SPC24, ZNRF4, CLIC3, ARID4A, MIDN, GABPB2, SAFB, ARHGAP20, IMPG2, RAPGEF6, SUMO1, OR8I2, YIPF4, MYF6, KLHL42, EFHD2, TMED6, KRIT1, GGT6, ACAD10,
PRICKLE1, ENPP2, CWC27, ZCWPW2, YPEL2, ZNF771, ZNF280D, SELENOK, MIB1, AGXT, BET1L, UBTD2, TAAR2, CSTF1, ATP1A1, DCTPP1, CCHCR1, HCFC2, LSM6, ASGR2, GPR137C, JAK2, ENC1, KCNH3, TCIRG1,
DHH, CNFN, LZTS3, MAN1C1, ANXA11, NLN, EED, RNF38, PIP4K2A, DTX2, FCHO1, FAM131B, CYP4F2, HDDC3, USP34, SH3RF3, AURKA, ZNF317, TSPAN14, CIMAP1A, CCDC88A, R3HDM4, SLC39A10, DIS3L2, PXMP2,
MAP3K11, LRRTM3, C2orf80, PSMD2, NT5C, PSRC1, STAT4, CDC40, GLTPD2, RRAGD, RASGEF1B, KRT32, ZNF416, PPIC, ADA, EGFL6, HERPUD1, CBX6, ING2, TBC1D7, KCTD16, EXTL1, DCLRE1A, GON4L, GATAD2A,
MEI4, NCBP1, CA11, SIM1, OCIAD2, RPS14, EHF, MTHFD1, RCVRN, ZNF274, IFFO1, APOBEC4, MPHOSPH6, AGK, MAN2A2, ITGAV, EIF2AK1, TBC1D14, TSEN34, FERRY3, MFAP1, SEL1L3, UXS1, SLC2A13, CHST4,
RNF145, ZNF428, PLXND1, MAGI2, SPATC1, BSND, FBXL8, TGM4, GAB3, ARFGAP1, DYM, TNFAIP6, NMRK2, SH3BP2, TAX1BP3, ZCWPW1, VPS37D, LOC100129520, KDM2A, BHLHE23, TSPAN11, POLR3G, AGBL1, CIBAR1, PEX16,
LPAR2, PIP5K1C, RBM10, TMEM109, ID2, ST14, CYLD, PDE4DIP, TRIM65, GMIP, LYZL1, AHRR, MACIR, CTDNEP1, CBX1, MRPS24, BMF, SPINK1, CHAC2, DDX54, CCL13, PTPRJ, HEG1, GAS2L3, KLHL20,
SNX9, SPTAN1, GUCY1A1, SCMH1, TMEM88, SYT12, ANKRD12, ADAM18, TBC1D10A, CYP3A5, MRPS34, NYAP2, PRMT2IP, TMEM39B, LYZL4, SRA1, NEXN, PPIA, NDRG3, CIT, CLDN9, CD19, LSR, CTDSPL, EQTN,
EVC2, NAGPA, CSTF3, TLNRD1, LRG1, GLCCI1, STK38, ANXA6, KCNV1, ARFGEF3, CTPS2, GIPR, CDK11A, ZNF446, IER5L, CHMP4C, ARAF, RALBP1, RPL27, GRXCR1, CDK19, NNMT, LIN7A, WDR12, IL20RA,
FAM133B, SLC25A51, HOXB8, SRM, AKAP7, AKT3, VASN, RAB11FIP2, FBLN5, SDF2L1, ATAD1, MIER2, TNFRSF19, ARL16, PIGA, RANBP3, LIPN, NFATC4, SCYL2, ARNT2, RGL3, EFNA5, YY1, SLC34A3, TSSC4,
UBE4B, BAG5, ATXN2

Low expression (613):
STRA13, NTS, GNG11, CDH1, LOC101929327, BTD, RFTN1, TUBE1, HIGD1A, TFAP2E, TMEM247, FGF21, MMP15, TULP4, FBXL4, CACFD1, FZD8, CDKAL1, GMPS, CLDN7, ADCY5, GSX2, SLC22A4, DNAJC5G, JARID2,
CHST2, IQCF5, MSS51, CDK20, SCAPER, CHEK2, STYXL1, CARHSP1, RER1, GCH1, MORF4L2, STX16, FGFR1, PCBP3, SKIDA1, NR2E3, SCAND1, ANKRD60, JUND, SYTL3, PRKN, GPRC5B, CYP2E1, PCSK6, UBQLNL,
USO1, RIPOR3, RAI14, HMGA1, SEC61G, C1QL2, APOOL, NCAM1, MOGAT1, NFIL3, DNAJC19, ODF2L, HTR2C, TMEM14C, SSBP1, SNAP91, KLKB1, ZFPM2, ZNF208, PPP2R2B, MSMO1, XKR9, SHROOM4, CTSV, CCDC106,
MAP3K1, CDHR4, CCDC77, HLA-DQA1, UMOD, ZNF24, JUNB, NFYC, LRRC42, CTNNB1, SRPRA, GYS1, AHCYL2, NPBWR1, SNX20, PPM1N, NDUFB4, PNRC1, SHQ1, AXL, RET, SERPINB1, TRAP1, MORN2, MFNG,
DCAF10, HOPX, SHC1, EMC9, ARMH3, WWTR1, WDR1, SNAP47, SHISAL1, GALNT17, NPR1, PICK1, SOS2, LMTK1, SEMA6A, IGHMBP2, KCNG1, GABARAP, INSIG1, S100A16, FNDC8, CEP70, SLC51A, BCS1L, CD99L2,
GLTP, FASTK, OR7C1, RND3, PLEKHB2, PDLIM2, SC5D, DPYSL3, VPS35L, APEH, SLC18A1, ADCY3, DLGAP4, SEMA6D, TMX1, GLUD1, WSCD1, EXOSC3, GFRA1, ANKRD10, PLSCR4, TRIM24, CD81, SLC25A22, WSB1,
ARL5B, GPR22, ATP5F1A, GBA1, ZNF217, BPIFA1, SLC6A9, UFC1, UBE3A, METTL2A, PCYT2, ELMO1, SQLE, FIBP, MAP3K4, DACT1, VTA1, ANKRD29, RAD17, CFAP107, CTNNAL1, TRIM25, PRSS27, SLAMF7, POLR2M,
NRSN2, PAIP2B, DNAI7, PRR18, NDRG1, ELOF1, TMEM163, SLC25A3, CCDC171, AKR1D1, CPE, FHL1, CCT4, SRPRB, ABAT, LIMK2, GRK2, CD109, GNAT1, EPS15L1, TPH1, PRKAR2A, PAK2, CDS2, GRB10,
ARRDC3, UBE2L3, TMPRSS11D, NDUFV3, MRPL20, HOOK3, MSTO1, C5, PRRC2C, DDC, ARHGEF17, ATP11A, TUBB3, RBM4, TAS2R7, RPL15, GRM1, NAB2, TALDO1, THUMPD1, YTHDF2, ABCA12, ENDOD1, CNKSR3, NICN1,
TARS2, SLC25A5, IL17RB, CFAP300, CD247, ARRDC1, SPO11, PDE9A, GPR137, THSD7B, WNT2B, KCTD9, MAPK3, RASA1, CASS4, PCP4, FANCE, GRK1, GFUS, HADH, NKIRAS2, TMEM184B, UBE2V2, ADCYAP1R1, CRABP1,
COL2A1, CCDC85A, FADS1, RRAGA, B4GALT4, AAMP, LRRC72, STAT3, LRRC14B, CASTOR1, FIGNL1, CENPF, PPP4C, INCENP, KIF2A, IGFBP3, IGF2, CMC2, FSTL1, COL6A6, RAD54B, BSG, CTLA4, CCDC6, JUP,
TSSK1B, WNT8A, NDUFS1, GALK1, IGDCC4, DENND6A, MKI67, ADH7, NACA, FLNA, MCM8, PGM1, SCARB1, TPPP3, NIT2, SLC22A24, EFL1, JUN, MGAT4C, USP18, HS6ST2, TH, TMEM63A, NDRG2, CLEC4D,
ITGAD, MAG, UTS2, DHRS1, GRXCR2, GADD45G, GARS1, GOT2, SHC4, CDC73, KLK3, IL17RC, CBX5, ACTBL2, RNF34, CRTC3, PDE1C, HDGF, SLC16A10, FRRS1, GET1, LRP1B, RAB22A, C16orf95, CCSER2,
GLRA2, MPDU1, SLC34A1, PARVG, ITSN1, KIF5B, PLP1, NOTCH3, PYGB, C11orf96, CCL19, MGRN1, UBD, SPOCK2, CLOCK, RAB34, SPMIP3, METTL26, VEGFD, STAMBPL1, RCBTB2, ZBTB20, DCP1B, AAR2, IST1,
MEN1, ARHGAP35, MTRR, PACS2, SGMS1, MAP1B, NEDD1, TSHB, NAPRT, CHCHD2, AMIGO2, TSPO, LGALS3BP, GAS2, KRT28, GTF2IRD1, REEP1, COPE, ENTPD2, BTF3L4, DAAM2, UCKL1, SLC27A4, MAGED1, COL6A1,
PICALM, CHRM5, PHGDH, RINL, FAM89B, HDAC11, UCK1, DIP2A, PLAC8, CAPS2, WNT7B, UNC45B, POU4F1, MAP3K20, PRKAR1A, UBALD1, SLC35B2, CA13, CBY3, FOLR2, PLD2, CLPTM1L, OR13A1, IDNK, ATP6AP2,
COL16A1, FPGS, KYAT1, MAB21L2, DND1, UTRN, SLC38A1, KRT81, CP, GRIK1, NEIL1, ALDH2, ITGB1BP1, G6PC1, YWHAQ, S100PBP, ASB6, UAP1L1, CLCN3, RPS24, GPR171, LMO1, ISOC1, EMC6, ABHD4,
PDXK, GTSE1, CACNG5, GPR139, EPCIP, E2F4, ETFRF1, SERINC3, MYH13, SFXN1, MAGED2, ZNF219, RAB11A, PRSS45P, NUP98, QKI, DACH2, NRG4, GPATCH11, COX16, RNF128, CDC42BPG, OR6S1, CNIH2, MMAA,
TRIM39, CERS2, LHFPL3, N4BP2, RWDD2A, GSDME, MT-ND3, PPP3R2, TPRA1, MBP, SLC13A3, IDH3B, REXO2, ELMO3, NAE1, MTR, SFPQ, CFDP1, NME2, CMTM5, TMEM236, SLC17A6, ZMPSTE24, NRIP2, CLIC6,
KLHL24, CMTM8, WNT8B, DRC7, FOXF1, ZBTB5, RGS16, VPS4A, CAPN13, DNAJC24, ANKUB1, RBPJL, MOSPD1, PRRX2, PAQR8, EFNA3, NR4A2, TSHZ2, GLI3, FAM111A, ATIC, MTCL3, BFSP2, SLA, SNURF,
PELO, PLEKHA1, TBC1D9B, GRIK2, TEX55, VDAC3, CMBL, SYT15, CANX, GPX7, NCS1, ETV3, SHD, TMEM106C, XBP1, RBM6, SLC6A4, EVI2A, ABCC2, CDH2, TOPBP1, CCDC47, KMT5C, OR4C3, IQCF1,
LIMA1, PIK3R3, PANX2, TMEM179B, VAV1, METTL21A, PRSS38, ADORA2A, QDPR, OS9, CORO1C, NAGA, COL4A5, MFSD6L, SOX10, SMS, SLC5A2, TRAPPC5, DUSP11, PRDX1, RPS17, STARD5, NUDT21, BTNL9, TKTL1,
CCP110, ABCB10, TMEM94, MOBP, MLC1, GLYR1, ARPC5L, IL21, IKZF1, RCN2, CXXC4, SNED1, FBXW10, WDR6, SLC16A3, RNASET2, TSPAN2, TRADD, VAT1L, TSG101, OR6F1, NMRK1, WWOX, MED9, CRAT,
GLB1L3, CA2, PSMA6, SLC20A1, MRPL19, CDC16, TMEM267, CDKN2C, LRRC8A, RNF13, ATOX1, MRPS7, SLC25A11, ADISSP, DENND5A, IDH3G, PRKAB1, LETMD1, SFN, SPAG6, SELENOP, CISD2, DGAT1, ZNF717, DNMT3B,
CDC50A, ABCD4, ZKSCAN5, MOG, FA2H, MAN1A1, RPN2, OR1J1, OR51T1, OAZ2, PGLYRP2, VIL1, ZIC5
